Set: BL4341 (SFRS8)
Species: Homo sapiens
Database: Harmonizome dataset NURSA Protein Complexes
Set type: protein complex
Association: protein-protein complex associations by identification of protein in complex recovered using IP-MS
Measurement: protein complex by immuno-precipitation followed by mass spectrometry

Genes (53):
BAZ1B SF3B4 SFSWAP SNRPB SMARCA5 SF3A1 HSPA1A TOP2B PRPF40A TUBA1C SPDL1 ACTB GTF2I DSP TUBB4B RBBP4 EXOSC4 HSPB1 TUBB CDC16 CDC27 DLST HSPA5 SF3A3 SF3B1
NUCLEOLIN CCAR2 SHROOM3 DCD DDX5 GAPDH HSPA8 ANAPC7 NUMA1 ANAPC5 HNRNPU TOP2A NPM1 RPL7 RBM17 CDC23 DOCK3 RBM25 ANAPC1 ANAPC2 PCMT1 SRRM2 GPATCH4 MKI67 CTSD
FHL3 EEF1A1 LMNA
